Organism: Candida tropicalis MYA-3404
Source: Gene Ontology annotations
Aspect: biological process
Evidence codes: IEA electronic annotation

Genes annotated directly (3):
- GPR1 (Gpr1p): acts upstream of or within, IEA
- HOG1 (mitogen-activated protein kinase): acts upstream of or within, IEA
- PHO81 (Pho81p): acts upstream of or within, IEA

GO term: negative regulation of filamentous growth of a population of unicellular organisms in response to heat
Any process that stops, prevents or reduces the frequency, rate or extent of filamentous growth of a population of unicellular organisms in response to heat.
Identifier: GO:1900432
Synonyms: down regulation of filamentous growth of a population of unicellular organisms in response to heat; down-regulation of filamentous growth of a population of unicellular organisms in response to heat; downregulation of filamentous growth of a population of unicellular organisms in response to heat
Parent terms: is a negative regulation of response to stimulus; is a negative regulation of filamentous growth of a population of unicellular organisms; is a regulation of filamentous growth of a population of unicellular organisms in response to heat
Regulates: negatively regulates filamentous growth of a population of unicellular organisms in response to heat
